microRNA: cfa-miR-30d
Species: Canis lupus familiaris
Database: miRDB v6.0
Method: targets predicted by MirTarget, scored from 50 to 100; a score above 80 is most likely real

Predicted targets, score 80 to 90 (184):
LOC106559928, SACS, PAAF1, PPP4R4, RAB38, PIGA, GFPT2, CALU, LARGE1, SRSF12, LPP, FOXB1, GSKIP, EDA, ATP6V0D1, RRAS2, LOX, CUL2, JDP2, ZNF567, UNC5C, ARL6IP5, DLGAP4, TENT5A, RRAD,
NAP1L5, PON2, FRMD6, RAB4B, CARF, PANK3, PRLR, GOLGA1, ELAVL4, ELL2, ZNF706, RBFOX1, ANO4, ATOSA, CAPZA1, MBNL3, MIER2, MIMS2, HIVEP1, RNMT, GABRB1, SPMAP2, HACE1, DGKE, STK32B,
STK35, MAB21L1, ERG, TASP1, FBXO42, RP1, ZBTB11, MACROH2A1, PGM3, ZNF287, STAC, ZMAT1, SLC46A3, P4HA3, MLLT3, NR4A2, UBE2I, DENND2A, MED28, PTGDR, RASD1, IDH1, EIF3A, BAHD1, ADAMTS6,
ATAD5, ALG10, PTPDC1, NEFL, SGCB, PHTF2, DNAJC13, EVA1C, NAGPA, VIP, DDIT4, GRAMD2A, CEP41, ACTR1A, PLPPR4, GNAI2, TEX55, VAT1, LNPK, NKTR, SAMD4A, HNRNPA2B1, SAMHD1, PTPN2, GRIN2A,
FAM13C, SREK1IP1, GLI2, WDR82, PIWIL1, SAMD8, AZIN1, LPGAT1, YPEL2, CSNK1A1, DCTN4, NAALADL2, SNX16, SNX18, CCDC117, INTS12, STK17B, TAOK1, MTTP, ASCC3, CLOCK, CHIC1, RAPGEF2, ITFG1, ZFAND5,
DYNLT3, SAMTOR, NHLH2, PLAGL2, NFAT5, CCNT2, SRSF10, GPATCH2L, LRP6, SIX4, PPP1R1C, TMEM87A, RUBCNL, ZNF529, GTF2H3, FAM237A, DCUN1D3, ELOVL6, JOSD1, MAN1A2, WASHC4, GCNT3, XPR1, STAG2, TUT7,
MTMR9, CNOT9, TRPS1, OTULIN, CERS5, PPP1R2, TMEM170B, NEDD4, ZNF507, PHLDB2, SCN1A, DBF4, RHEBL1, LOC490346, VAT1L, TMEM121, TOGARAM1, TLL2, GLDC, FBXO32, EDEM3, ATG5, HNRNPUL2, TIPIN, SLC38A7,
CELF3, ARID4A, EPB41L3, SLC35A5, HIC2, PRPF40A, ICA1L, PAPOLB, SLC35D3

Predicted targets, score 90 to 100 (130):
STX2, RFX7, LGI1, SACK1F, CCPG1, RAPGEF4, PIK3CD, BRWD3, YOD1, FAP, ANKRA2, SLC38A2, LRRC8D, FBXO45, EML4, TTLL7, SHOC2, OXR1, LYN, CTH, FAM91A1, P4HA2, ZBTB41, TAF4B, PPARGC1B,
KLF10, DSC2, CPNE8, LMBR1, SEC22C, ZNRF1, SH2B3, TP53INP1, STXBP5, CHL1, OSBPL8, GABRG1, COL13A1, SEC24A, ABCD2, ADO, LOC480667, EPG5, WDR7, PRDM1, USP48, CHD7, JPH4, USP37, CSNK1G1,
MIER3, DLGAP2, ERLIN1, ADAM19, PIP4K2B, PER2, OTUD6B, ZBTB18, RAD23B, SH3PXD2A, B3GNT5, RARG, LOC102152620, PTP4A1, BRD1, FAM13A, NCAM1, FAM199X, EXTL2, UBE2V2, YTHDF3, PDE7A, KLHL28, NECAP1, CAPN7,
LMLN, SEMA3A, LRRK2, SCN2A, PLEKHM3, PGM1, ANKHD1, PSD3, SCARA5, MAP6, FNDC3A, LOC610206, SEPTIN6, SPART, EED, LMBR1L, NAPG, LOC608881, COQ3, LOC480600, PHACTR2, ABL1, MKRN3, BNC1, TBC1D15,
SEC23A, SGO2, SRSF7, SPAST, PPID, TWF1, NAA25, SUGCT, ZNF382, CCDC6, CCDC43, SLC12A6, CAMK2D, TENT2, ZNF608, DLL4, PTPN4, PPP3R1, XPO1, ANKRD17, STOX2, KDM3A, ZBTB39, DESI2, R3HDM1,
SH3RF1, PICALM, PIP4K2A, GIGYF2, BDP1

Transcript models since retired from RefSeq, score 80 or more (544):
XM_003431631, XM_003432014, XM_003432485, XM_003433287, XM_003433555, XM_003433927, XM_003435112, XM_003639531, XM_003639713, XM_003640173, XM_005615494, XM_005615498, XM_005615729, XM_005615770, XM_005615771, XM_005615963, XM_005615982, XM_005617247, XM_005617404, XM_005617441, XM_005617470, XM_005617484, XM_005617488, XM_005618655, XM_005618657,
XM_005618875, XM_005619075, XM_005619241, XM_005619320, XM_005619447, XM_005619457, XM_005619480, XM_005619481, XM_005619491, XM_005619492, XM_005619493, XM_005619494, XM_005619495, XM_005619496, XM_005619497, XM_005619498, XM_005619500, XM_005619502, XM_005619503, XM_005619526, XM_005619549, XM_005620032, XM_005620033, XM_005620034, XM_005620083,
XM_005620084, XM_005620507, XM_005620508, XM_005620767, XM_005620768, XM_005620893, XM_005621399, XM_005621401, XM_005621402, XM_005621403, XM_005621404, XM_005621454, XM_005621557, XM_005621734, XM_005622059, XM_005622079, XM_005622295, XM_005622602, XM_005622874, XM_005623360, XM_005623396, XM_005623475, XM_005623675, XM_005623743, XM_005623774,
XM_005623781, XM_005623782, XM_005623783, XM_005623784, XM_005623793, XM_005623794, XM_005623902, XM_005624160, XM_005625370, XM_005625371, XM_005625690, XM_005625691, XM_005625693, XM_005625694, XM_005626139, XM_005626462, XM_005626512, XM_005626526, XM_005626557, XM_005626558, XM_005626651, XM_005626654, XM_005626698, XM_005626699, XM_005627008,
XM_005627009, XM_005627673, XM_005627674, XM_005627676, XM_005627842, XM_005628414, XM_005628591, XM_005628593, XM_005628594, XM_005628601, XM_005628602, XM_005628787, XM_005628793, XM_005629168, XM_005629169, XM_005629173, XM_005629180, XM_005629215, XM_005629216, XM_005629217, XM_005629218, XM_005629385, XM_005629387, XM_005629425, XM_005629619,
XM_005629876, XM_005629957, XM_005630002, XM_005630004, XM_005630214, XM_005630310, XM_005630995, XM_005630996, XM_005631000, XM_005631015, XM_005631027, XM_005631761, XM_005631906, XM_005631949, XM_005631951, XM_005631952, XM_005631953, XM_005631954, XM_005632213, XM_005632215, XM_005634301, XM_005634339, XM_005634340, XM_005634649, XM_005634653,
XM_005634919, XM_005635008, XM_005635021, XM_005635181, XM_005635182, XM_005635835, XM_005635857, XM_005635858, XM_005635925, XM_005635927, XM_005636618, XM_005636781, XM_005636806, XM_005636853, XM_005636944, XM_005637071, XM_005637186, XM_005637882, XM_005637930, XM_005637954, XM_005637955, XM_005638142, XM_005638143, XM_005638144, XM_005638243,
XM_005638250, XM_005638423, XM_005638426, XM_005638430, XM_005638431, XM_005638432, XM_005638434, XM_005638474, XM_005638833, XM_005638834, XM_005638835, XM_005638864, XM_005639759, XM_005639818, XM_005639819, XM_005639820, XM_005639821, XM_005639913, XM_005639934, XM_005639937, XM_005639938, XM_005640037, XM_005640038, XM_005640040, XM_005640105,
XM_005640189, XM_005640258, XM_005640259, XM_005640317, XM_005640340, XM_005640722, XM_005640935, XM_005641017, XM_005641018, XM_005641019, XM_005641781, XM_014106403, XM_014106404, XM_014106498, XM_014106525, XM_014106530, XM_014106532, XM_014106534, XM_014106537, XM_014106538, XM_014106605, XM_014106710, XM_014106711, XM_014106750, XM_014106793,
XM_014106867, XM_014106901, XM_014107392, XM_014107427, XM_014107428, XM_014108422, XM_014108542, XM_014108543, XM_014108544, XM_014108545, XM_014108546, XM_014108547, XM_014108662, XM_014108673, XM_014108721, XM_014108722, XM_014108724, XM_014108912, XM_014108913, XM_014109030, XM_014109142, XM_014109202, XM_014109250, XM_014109308, XM_014109314,
XM_014109378, XM_014109415, XM_014109441, XM_014109442, XM_014109443, XM_014109444, XM_014109484, XM_014109497, XM_014109529, XM_014109582, XM_014109586, XM_014109587, XM_014109588, XM_014109589, XM_014109795, XM_014109796, XM_014109805, XM_014110011, XM_014110030, XM_014110050, XM_014110199, XM_014110200, XM_014110201, XM_014110204, XM_014110356,
XM_014110369, XM_014110615, XM_014110686, XM_014110688, XM_014110689, XM_014110707, XM_014110708, XM_014110709, XM_014110710, XM_014110713, XM_014110716, XM_014110717, XM_014110718, XM_014110719, XM_014110797, XM_014110802, XM_014110812, XM_014110816, XM_014110825, XM_014110846, XM_014110850, XM_014110864, XM_014110882, XM_014110894, XM_014110895,
XM_014110896, XM_014110897, XM_014111010, XM_014111013, XM_014111016, XM_014111017, XM_014111018, XM_014111022, XM_014111023, XM_014111123, XM_014111124, XM_014111168, XM_014111179, XM_014111340, XM_014111596, XM_014111710, XM_014111759, XM_014111832, XM_014112250, XM_014112817, XM_014112915, XM_014113082, XM_014113174, XM_014113175, XM_014113185,
XM_014113186, XM_014113242, XM_014113712, XM_014114003, XM_014114374, XM_014114423, XM_014114535, XM_014114536, XM_014114803, XM_014114809, XM_014114851, XM_014114988, XM_014115029, XM_014115137, XM_014115138, XM_014115139, XM_014115140, XM_014115457, XM_014115487, XM_014115488, XM_014115501, XM_014115503, XM_014115510, XM_014115511, XM_014115512,
XM_014115513, XM_014115514, XM_014115516, XM_014115520, XM_014115522, XM_014115523, XM_014115550, XM_014115551, XM_014115552, XM_014115554, XM_014115555, XM_014115556, XM_014115557, XM_014115558, XM_014115559, XM_014115560, XM_014115561, XM_014115562, XM_014115563, XM_014115564, XM_014115565, XM_014115566, XM_014115567, XM_014115568, XM_014115569,
XM_014115570, XM_014115571, XM_014115572, XM_014115573, XM_014115666, XM_014115676, XM_014116074, XM_014116148, XM_014117069, XM_014117117, XM_014117248, XM_014117276, XM_014117277, XM_014117392, XM_014117553, XM_014117560, XM_014117561, XM_014117562, XM_014117563, XM_014117564, XM_014117566, XM_014117640, XM_014117686, XM_014117708, XM_014117779,
XM_014117780, XM_014117781, XM_014117782, XM_014117783, XM_014117784, XM_014117997, XM_014118014, XM_014118015, XM_014118122, XM_014118126, XM_014118127, XM_014118128, XM_014118142, XM_014118180, XM_014118252, XM_014118266, XM_014118509, XM_014118591, XM_014118592, XM_014118809, XM_014118810, XM_014118812, XM_014118910, XM_014118960, XM_014118961,
XM_014118962, XM_014118979, XM_014119145, XM_014119393, XM_014119394, XM_014119395, XM_014119396, XM_014119397, XM_014119400, XM_014119544, XM_014119572, XM_014119573, XM_014119576, XM_014119616, XM_014119617, XM_014119628, XM_014119630, XM_014119631, XM_014119693, XM_014119694, XM_014119734, XM_014119810, XM_014119896, XM_014119898, XM_014119990,
XM_014120003, XM_014120004, XM_014120005, XM_014120006, XM_014120446, XM_014120447, XM_014120448, XM_014120449, XM_014120569, XM_014120858, XM_014120859, XM_014121360, XM_014121361, XM_014121362, XM_014121364, XM_014121365, XM_014121366, XM_014121377, XM_014121426, XM_014121507, XM_014121508, XM_014121564, XM_014121584, XM_014121624, XM_014121625,
XM_014121627, XM_014121628, XM_014121629, XM_014121630, XM_014121631, XM_014121632, XM_014121633, XM_014121634, XM_014121635, XM_014121636, XM_014121637, XM_014121638, XM_014121639, XM_014121640, XM_014121672, XM_014121673, XM_014121674, XM_014121675, XM_014121992, XM_531751, XM_532221, XM_532230, XM_532635, XM_533554, XM_535424,
XM_535503, XM_535940, XM_536243, XM_536302, XM_536364, XM_536470, XM_536680, XM_539446, XM_540138, XM_541002, XM_542756, XM_543825, XM_544861, XM_545551, XM_545600, XM_545643, XM_546085, XM_546269, XM_546764, XM_547055, XM_547086, XM_547467, XM_547497, XM_548891, XM_843366,
XM_843419, XM_844167, XM_844506, XM_844605, XM_844815, XM_844953, XM_845041, XM_845605, XM_846157, XM_846336, XM_847930, XM_848169, XM_848855, XM_849201, XM_849877, XM_850778, XM_859342, XM_859395, XM_860394
